Organism: Homo sapiens
Source: Enrichr library Orphanet Augmented 2021
Set type: genes associated with a disease
Resource: http://www.orphadata.org/

Genes (102):
TMPRSS11E, KPRP, SPRR3, CLCA2, CNFN, ALDH3A1, KRT13, FAM25A, SLURP1, SULT2B1, PRSS22, SCNN1A, SCEL, WFDC5, NECTIN4, SERPINB4, KRT6C, AP1M2, FGFBP1, CRCT1, SPRR2B, SPRR2E, KLK13, SPRR2A, KRT6A,
KRT4, CALML5, KRT5, TRIM29, SERPINB13, IL36RN, SERPINB3, SPRR1A, GJB3, RNASE7, CD164L2, PPL, CRNN, CERS3, RHOV, GRHL3, TACSTD2, GPR87, KLK5, SFN, LCN2, LIPM, RAB25, C19orf33, FOXN1,
SDR9C7, IVL, CALML3, KLK8, BICDL2, KRT80, RAET1L, SERPINB5, CEACAM6, LYPD3, EVPL, LGALS7B, ALDH3B2, TGM3, KRT16, EPS8L1, KRT23, ATP2C2, KRTDAP, LYPD2, S100A7, LGALS7, LY6D, PI3, PKP3,
CAPNS2, GJB4, KRT15, PGLYRP3, SDR16C5, C1orf116, PADI1, LIPK, B3GNT3, LCE3D, SLPI, OVOL1, COL17A1, HS3ST6, RPTN, CBLC, LCE3E, SPRR2D, KRT78, SPRR1B, CRYBG2, S100A14, ADGRF4, GJB5, PADI3,
KRT6B, SBSN

Gene set: Uncombable hair syndrome ORPHA:1410
